Organism: Mus musculus
Source: miEAA, miRPathDB GO Biological process mature

microRNAs (2):
mmu-miR-142a-5p mmu-miR-186-5p

microRNA set: negative regulation of response to oxidative stress
